Organism: Xenopus tropicalis
Source: Alliance of Genome Resources disease annotations (part 2 of 2)
Evidence codes: IEA electronic annotation

Associated genes, continued:
- LOC100486598: implicated via orthology, IEA based on XPO5 (Hsa)
- LOC100488536: implicated via orthology, IEA based on HAVCR2 (Hsa) | marker via orthology, IEA based on HAVCR1 (Hsa)
- LOC100490385: marker via orthology, IEA based on GSTP1 (Hsa)
- LOC100490728: marker via orthology, IEA based on AZGP1 (Hsa), HFE (Hsa) | implicated via orthology, IEA based on HFE (Hsa)
- LOC100491968 (complement C3): marker via orthology, IEA based on C3 (Rno)
- LOC100492134: marker via orthology, IEA based on C3 (Rno)
- LOC100492966 (A.superbus venom factor 1): marker via orthology, IEA based on C3 (Rno)
- LOC100494743: marker via orthology, IEA based on ICAM1 (Hsa)
- LOC100494903: marker via orthology, IEA based on ICAM1 (Hsa)
- LOC100496716: implicated via orthology, IEA based on IL18 (Hsa) | marker via orthology, IEA based on IL18 (Hsa)
- LOC100497196 (prolactin): marker via orthology, IEA based on PRL (Hsa)
- LOC100497762: marker via orthology, IEA based on C3 (Rno)
- LOC100497914: marker via orthology, IEA based on C3 (Rno)
- LOC100498019: marker via orthology, IEA based on PRL (Hsa)
- LOC101730710 (glutathione S-transferase P 1): marker via orthology, IEA based on GSTP1 (Hsa)
- LOC101730739: implicated via orthology, IEA based on SOAT2 (Hsa)
- LOC101732468: implicated via orthology, IEA based on HAVCR2 (Hsa) | marker via orthology, IEA based on HAVCR1 (Hsa)
- LOC101734074 (interferon lambda-3): implicated via orthology, IEA based on IFNL1 (Hsa)
- LOC101734099 (complement C3): marker via orthology, IEA based on C3 (Rno)
- LOC101734966: implicated via orthology, IEA based on IFNL1 (Hsa)
- LOC105946938: implicated via orthology, IEA based on IL1B (Hsa)
- LOC108646250: marker via orthology, IEA based on C3 (Rno)
- LOC116407924: implicated via orthology, IEA based on IFNA1 (Hsa)
- LOC116407943: implicated via orthology, IEA based on IFNA1 (Hsa)
- LOC116408033: implicated via orthology, IEA based on IFNA1 (Hsa), IFNA2 (Hsa)
- LOC116409531: implicated via orthology, IEA based on SOX30 (Hsa) | marker via orthology, IEA based on SOX30 (Hsa)
- lpar1: implicated via orthology, IEA based on Lpar1 (Rno)
- lrp1b: implicated via orthology, IEA based on LRP1B (Hsa)
- lztr1: implicated via orthology, IEA based on LZTR1 (Hsa)
- map2k4 (mitogen-activated protein kinase kinase 4): marker via orthology, IEA based on MAP2K4 (Hsa)
- map3k1: marker via orthology, IEA based on MAP3K1 (Hsa)
- map4k4: implicated via orthology, IEA based on MAP4K4 (Hsa)
- mapk1: marker via orthology, IEA based on MAPK1 (Hsa)
- mapk8: marker via orthology, IEA based on MAPK8 (Hsa)
- mbl2: marker via orthology, IEA based on MBL2 (Hsa) | implicated via orthology, IEA based on MBL2 (Hsa)
- mcm7: marker via orthology, IEA based on MCM7 (Hsa)
- mcm9 (minichromosome maintenance 9 homologous recombination repair factor): implicated via orthology, IEA based on Mcm9 (Mmu)
- mdm2: implicated via orthology, IEA based on MDM2 (Hsa)
- met: marker via orthology, IEA based on MET (Hsa); IEA based on MET (Hsa), Met (Rno) | implicated via orthology, IEA based on MET (Hsa)
- mhc1-uaa (major histocompatibility complex, class I, UA alpha chain): implicated via orthology, IEA based on HFE (Hsa) | marker via orthology, IEA based on AZGP1 (Hsa), HFE (Hsa)
- mhc1-uba1.2: implicated via orthology, IEA based on HFE (Hsa) | marker via orthology, IEA based on AZGP1 (Hsa), HFE (Hsa)
- mhc1-uba12: marker via orthology, IEA based on AZGP1 (Hsa), HFE (Hsa) | implicated via orthology, IEA based on HFE (Hsa)
- mhc1-uba13: implicated via orthology, IEA based on HFE (Hsa) | marker via orthology, IEA based on AZGP1 (Hsa), HFE (Hsa)
- mhc1-uba13.2: marker via orthology, IEA based on HFE (Hsa) | implicated via orthology, IEA based on HFE (Hsa)
- mhc1-uba13.3: implicated via orthology, IEA based on HFE (Hsa) | marker via orthology, IEA based on AZGP1 (Hsa), HFE (Hsa)
- mhc1-uba13.4: implicated via orthology, IEA based on HFE (Hsa) | marker via orthology, IEA based on AZGP1 (Hsa), HFE (Hsa)
- mhc1-uba14: marker via orthology, IEA based on HFE (Hsa) | implicated via orthology, IEA based on HFE (Hsa)
- mhc1-uba15: implicated via orthology, IEA based on HFE (Hsa) | marker via orthology, IEA based on HFE (Hsa)
- mhc1-uba16: implicated via orthology, IEA based on HFE (Hsa) | marker via orthology, IEA based on AZGP1 (Hsa), HFE (Hsa)
- mhc1-uba16.2: implicated via orthology, IEA based on HFE (Hsa) | marker via orthology, IEA based on AZGP1 (Hsa), HFE (Hsa)
- mhc1-uba16.3: implicated via orthology, IEA based on HFE (Hsa) | marker via orthology, IEA based on AZGP1 (Hsa), HFE (Hsa)
- mhc1-uba2.2: marker via orthology, IEA based on AZGP1 (Hsa), HFE (Hsa) | implicated via orthology, IEA based on HFE (Hsa)
- mhc1-uba4: implicated via orthology, IEA based on HFE (Hsa) | marker via orthology, IEA based on AZGP1 (Hsa), HFE (Hsa)
- mhc1-uba5: marker via orthology, IEA based on AZGP1 (Hsa), HFE (Hsa) | implicated via orthology, IEA based on HFE (Hsa)
- mhc1-uba6: implicated via orthology, IEA based on HFE (Hsa) | marker via orthology, IEA based on AZGP1 (Hsa), HFE (Hsa)
- mhc1-uba7.2: implicated via orthology, IEA based on HFE (Hsa) | marker via orthology, IEA based on HFE (Hsa)
- mhc1-uba7.3 (major histocompatibility complex, class 1, UB alpha chain, subfamily 7, member 3): marker via orthology, IEA based on HFE (Hsa) | implicated via orthology, IEA based on HFE (Hsa)
- mhc1-uba7.4: implicated via orthology, IEA based on HFE (Hsa) | marker via orthology, IEA based on HFE (Hsa)
- mhc1-uba7.5: implicated via orthology, IEA based on HFE (Hsa) | marker via orthology, IEA based on HFE (Hsa)
- mhc1-uba7.6: marker via orthology, IEA based on AZGP1 (Hsa), HFE (Hsa) | implicated via orthology, IEA based on HFE (Hsa)
- mhc1-uca: implicated via orthology, IEA based on HFE (Hsa) | marker via orthology, IEA based on AZGP1 (Hsa), HFE (Hsa)
- mhc1-uda: marker via orthology, IEA based on AZGP1 (Hsa), HFE (Hsa) | implicated via orthology, IEA based on HFE (Hsa)
- mhc2-daa: implicated via orthology, IEA based on HLA-DPA1 (Hsa); IEA based on HLA-DQA1 (Hsa)
- mhc2-dab: implicated via orthology, IEA based on HLA-DQB1 (Hsa)
- mme: marker via orthology, IEA based on Mme (Rno)
- mpo: implicated via orthology, IEA based on MPO (Hsa)
- mr1l: marker via orthology, IEA based on HFE (Hsa) | implicated via orthology, IEA based on HFE (Hsa)
- mtdh: implicated via orthology, IEA based on MTDH (Hsa)
- mthfd2: marker via orthology, IEA based on Mthfd2 (Rno)
- mthfr: implicated via orthology, IEA based on MTHFR (Hsa)
- mtor (mechanistic target of rapamycin kinase): marker via orthology, IEA based on MTOR (Hsa)
- mtrr: implicated via orthology, IEA based on MTRR (Hsa)
- myc: marker via orthology, IEA based on Myc (Rno); IEA based on MYC (Hsa) | implicated via orthology, IEA based on MYC (Hsa), Myc (Mmu), Myc (Rno)
- myd88: marker via orthology, IEA based on MYD88 (Hsa), Myd88 (Rno) | implicated via orthology, IEA based on MYD88 (Hsa)
- neil3: marker via orthology, IEA based on NEIL3 (Hsa)
- nf2: marker via orthology, IEA based on NF2 (Hsa) | implicated via orthology, IEA based on NF2 (Hsa)
- nfe2l1: implicated via orthology, IEA based on Nfe2l1 (Mmu)
- nfe2l2 (NFE2 like bZIP transcription factor 2): implicated via orthology, IEA based on NFE2L2 (Hsa)
- nfkb1: marker via orthology, IEA based on Nfkb1 (Rno) | implicated via orthology, IEA based on NFKB1 (Hsa)
- nfkbia (NFKB inhibitor alpha): implicated via orthology, IEA based on NFKBIA (Hsa)
- nkx3-1: marker via orthology, IEA based on NKX3-1 (Hsa)
- nos2: marker via orthology, IEA based on Nos2 (Rno)
- nr1h4: marker via orthology, IEA based on NR1H4 (Hsa) | implicated via orthology, IEA based on NR1H4 (Hsa), Nr1h4 (Mmu)
- nras: implicated via orthology, IEA based on NRAS (Hsa)
- nrg1: marker via orthology, IEA based on NRG1 (Hsa)
- nrp1: marker via orthology, IEA based on NRP1 (Hsa)
- nuf2: marker via orthology, IEA based on NUF2 (Hsa)
- otc (ornithine transcarbamylase): marker via orthology, IEA based on OTC (Hsa)
- pafah1b1: marker via orthology, IEA based on PAFAH1B1 (Hsa)
- pcna: marker via orthology, IEA based on Pcna (Rno)
- pdcd1: implicated via orthology, IEA based on PDCD1 (Hsa)
- pdgfc: implicated via orthology, IEA based on PDGFC (Hsa)
- pdgfrl: implicated via orthology, IEA based on PDGFRL (Hsa)
- pfas: marker via orthology, IEA based on PFAS (Hsa), Pfas (Rno)
- pfn2: marker via orthology, IEA based on PFN2 (Hsa)
- phf6: marker via orthology, IEA based on PHF6 (Hsa)
- pik3ca: implicated via orthology, IEA based on PIK3CA (Hsa) | marker via orthology, IEA based on Pik3ca (Rno)
- pik3cb: marker via orthology, IEA based on Pik3cb (Rno)
- pik3r1 (phosphoinositide-3-kinase regulatory subunit 1): marker via orthology, IEA based on Pik3r1 (Rno)
- pik3r2: marker via orthology, IEA based on Pik3r2 (Rno)
- pik3r3 (phosphoinositide-3-kinase regulatory subunit 3): marker via orthology, IEA based on Pik3r3 (Rno)
- pinx1: implicated via orthology, IEA based on PINX1 (Hsa)
- plcg1: implicated via orthology, IEA based on PLCG1 (Hsa)
- plk4: marker via orthology, IEA based on PLK4 (Hsa)
- plod3 (procollagen-lysine, 2-oxoglutarate 5-dioxygenase 3): marker via orthology, IEA based on PLOD3 (Hsa)
- pnpla3: implicated via orthology, IEA based on PNPLA3 (Hsa)
- polg: implicated via orthology, IEA based on POLG (Hsa), Polg (Rno)
- pon2: marker via orthology, IEA based on PON1 (Hsa)
- pot1: implicated via orthology, IEA based on POT1 (Hsa)
- ppara: implicated via orthology, IEA based on PPARA (Hsa), Ppara (Rno)
- pparg: marker via orthology, IEA based on PPARG (Hsa)
- ppat: marker via orthology, IEA based on Ppat (Rno)
- ppp1r9a: marker via orthology, IEA based on Ppp1r9a (Rno)
- ppp1r9b: marker via orthology, IEA based on PPP1R9B (Hsa)
- prdm1: marker via orthology, IEA based on PRDM1 (Hsa)
- prex2: marker via orthology, IEA based on PREX2 (Hsa)
- prl: marker via orthology, IEA based on PRL (Hsa)
- prl.2 (prolactin, gene 2): marker via orthology, IEA based on PRL (Hsa)
- ptch1: marker via orthology, IEA based on PTCH1 (Hsa)
- pten: marker via orthology, IEA based on PTEN (Hsa), Pten (Rno); IEA based on PTEN (Hsa) | implicated via orthology, IEA based on Pten (Mmu)
- ptgs2: marker via orthology, IEA based on PTGS2 (Hsa), Ptgs2 (Rno); IEA based on PTGS2 (Hsa) | implicated via orthology, IEA based on PTGS2 (Hsa)
- ptk2 (protein tyrosine kinase 2): implicated via orthology, IEA based on Ptk2 (Rno)
- ptpn13: implicated via orthology, IEA based on PTPN13 (Hsa)
- rac1: marker via orthology, IEA based on RAC1 (Hsa)
- rad21: implicated via orthology, IEA based on RAD21 (Hsa) | marker via orthology, IEA based on RAD21 (Hsa)
- rad52: implicated via orthology, IEA based on RAD52 (Hsa) | marker via orthology, IEA based on RAD52 (Hsa)
- rb1: marker via orthology, IEA based on Rb1 (Rno)
- recql: marker via orthology, IEA based on RECQL (Hsa) | implicated via orthology, IEA based on RECQL (Hsa)
- rgn: marker via orthology, IEA based on Rgn (Rno)
- rictor: marker via orthology, IEA based on RICTOR (Hsa)
- rit1: implicated via orthology, IEA based on RIT1 (Hsa)
- rnf43: implicated via orthology, IEA based on RNF43 (Hsa)
- runx1: marker via orthology, IEA based on RUNX1 (Hsa)
- runx3: marker via orthology, IEA based on RUNX3 (Hsa)
- ryr3: implicated via orthology, IEA based on RYR3 (Hsa)
- sardh: marker via orthology, IEA based on SARDH (Hsa)
- sart1: implicated via orthology, IEA based on Sart1 (Mmu)
- sav1: implicated via orthology, IEA based on Sav1 (Mmu)
- serpinb5: marker via orthology, IEA based on SERPINB5 (Hsa)
- serpinf1: marker via orthology, IEA based on SERPINF1 (Hsa)
- sf3b1: implicated via orthology, IEA based on SF3B1 (Hsa) | marker via orthology, IEA based on SF3B1 (Hsa)
- sf3b4: marker via orthology, IEA based on SF3B4 (Hsa), Sf3b4 (Rno); IEA based on SF3B4 (Hsa) | implicated via orthology, IEA based on SF3B4 (Hsa)
- six1: marker via orthology, IEA based on SIX1 (Hsa)
- skp2: marker via orthology, IEA based on Skp2 (Rno)
- slc38a1: marker via orthology, IEA based on SLC38A1 (Hsa) | implicated via orthology, IEA based on SLC38A1 (Hsa)
- slc7a5: marker via orthology, IEA based on Slc7a5 (Rno); IEA based on SLC7A5 (Hsa) | implicated via orthology, IEA based on SLC7A5 (Hsa)
- slco1b3: marker via orthology, IEA based on SLCO1B3 (Hsa)
- smad2: implicated via orthology, IEA based on Smad2 (Rno)
- smad4: marker via orthology, IEA based on SMAD4 (Hsa), Smad4 (Rno); IEA based on SMAD4 (Hsa)
- smad7: marker via orthology, IEA based on SMAD7 (Hsa)
- smarca4: implicated via orthology, IEA based on SMARCA4 (Hsa)
- smarcb1: marker via orthology, IEA based on SMARCB1 (Hsa)
- smarcc1: marker via orthology, IEA based on SMARCC1 (Hsa)
- smc3: implicated via orthology, IEA based on SMC3 (Hsa)
- smg9: marker via orthology, IEA based on SMG9 (Hsa)
- smo: implicated via orthology, IEA based on SMO (Hsa)
- snd1: implicated via orthology, IEA based on SND1 (Hsa)
- snrpe: implicated via orthology, IEA based on SNRPE (Hsa)
- snw1: marker via orthology, IEA based on SNW1 (Hsa)
- soat2: implicated via orthology, IEA based on SOAT2 (Hsa)
- socs1: implicated via orthology, IEA based on SOCS1 (Hsa) | marker via orthology, IEA based on Socs1 (Rno)
- sod2 (superoxide dismutase 2): marker via orthology, IEA based on SOD2 (Hsa) | implicated via orthology, IEA based on SOD2 (Hsa)
- sox30: marker via orthology, IEA based on SOX30 (Hsa) | implicated via orthology, IEA based on SOX30 (Hsa)
- spag9: implicated via orthology, IEA based on SPAG9 (Hsa)
- spop: implicated via orthology, IEA based on SPOP (Hsa)
- src: marker via orthology, IEA based on SRC (Hsa), Src (Rno)
- srf (serum response factor): implicated via orthology, IEA based on Srf (Rno)
- srsf1: marker via orthology, IEA based on Srsf1 (Rno)
- srsf2: marker via orthology, IEA based on SRSF2 (Hsa) | implicated via orthology, IEA based on SRSF2 (Hsa)
- stat4: implicated via orthology, IEA based on STAT4 (Hsa)
- stat5b: marker via orthology, IEA based on STAT5B (Hsa)
- stc2: marker via orthology, IEA based on STC2 (Hsa)
- stim1: marker via orthology, IEA based on STIM1 (Hsa)
- stmn1: marker via orthology, IEA based on STMN1 (Hsa)
- tbx3 (T-box 3): marker via orthology, IEA based on TBX3 (Hsa)
- tek: marker via orthology, IEA based on Tek (Rno)
- tep1: implicated via orthology, IEA based on TEP1 (Hsa)
- tert: marker via orthology, IEA based on TERT (Hsa), Tert (Rno) | implicated via orthology, IEA based on TERT (Hsa)
- tet2 (tet methylcytosine dioxygenase 2): implicated via orthology, IEA based on TET2 (Hsa) | marker via orthology, IEA based on TET2 (Hsa)
- tgfa: marker via orthology, IEA based on Tgfa (Rno)
- tgfbr2: marker via orthology, IEA based on Tgfbr2 (Rno)
- timd4: marker via orthology, IEA based on HAVCR1 (Hsa)
- tlr2: implicated via orthology, IEA based on TLR2 (Hsa)
- tlr3: marker via orthology, IEA based on TLR3 (Hsa)
- tlr9: marker via orthology, IEA based on TLR9 (Hsa)
- tnf: implicated via orthology, IEA based on TNF (Hsa)
- tp53: implicated via orthology, IEA based on TP53 (Hsa), tp53 (Dre) | marker via orthology, IEA based on Tp53 (Rno)
- tp73: marker via orthology, IEA based on TP73 (Hsa)
- traf7: implicated via orthology, IEA based on TRAF7 (Hsa)
- tram1: implicated via orthology, IEA based on LAG1 (Sce)
- tsc2: marker via orthology, IEA based on TSC2 (Hsa), Tsc2 (Rno)
- tspyl2: marker via orthology, IEA based on TSPY1 (Hsa)
- ttk: marker via orthology, IEA based on TTK (Hsa)
- ttr: marker via orthology, IEA based on TTR (Hsa); IEA based on TTR (Hsa), Ttr (Rno)
- txnip: implicated via orthology, IEA based on Txnip (Mmu)
- tyms (thymidylate synthetase): implicated via orthology, IEA based on TYMS (Hsa)
- uaca: implicated via orthology, IEA based on Uaca (Mmu)
- uri1: implicated via orthology, IEA based on URI1 (Hsa)
- vav1: marker via orthology, IEA based on Vav1 (Rno)
- vdr (vitamin D receptor): implicated via orthology, IEA based on VDR (Hsa)
- vegfa: implicated via orthology, IEA based on VEGFA (Hsa) | marker via orthology, IEA based on VEGFA (Hsa), Vegfa (Rno); IEA based on VEGFA (Hsa)
- vegfb (vascular endothelial growth factor B): marker via orthology, IEA based on VEGFA (Hsa), Vegfa (Rno); IEA based on VEGFA (Hsa) | implicated via orthology, IEA based on VEGFA (Hsa)
- vhl: marker via orthology, IEA based on VHL (Hsa)
- wnt2: implicated via orthology, IEA based on WNT2 (Hsa)
- XB5857568: marker via orthology, IEA based on APOA1 (Hsa)
- xdh: marker via orthology, IEA based on Xdh (Rno)
- xilr1: implicated via orthology, IEA based on KIR3DS1 (Hsa)
- xilr2: implicated via orthology, IEA based on KIR3DS1 (Hsa)
- xpo1 (exportin 1): implicated via orthology, IEA based on Xpo1 (Rno) | marker via orthology, IEA based on XPO1 (Hsa)
- xpo5: implicated via orthology, IEA based on XPO5 (Hsa)
- xpo5.2: implicated via orthology, IEA based on XPO5 (Hsa)
- xrcc1: implicated via orthology, IEA based on XRCC1 (Hsa)
- ywhaz: marker via orthology, IEA based on YWHAZ (Hsa)
- zfhx3: marker via orthology, IEA based on ZFHX3 (Hsa) | implicated via orthology, IEA based on ZFHX3 (Hsa)

Further genes annotated to more specific terms (5):
prkaca, sprtn, ephx1, idh1, LOC105946059

Disease: hepatocellular carcinoma
A liver carcinoma that has material basis in undifferentiated hepatocytes and located in the liver.
Identifier: DOID:684
Synonyms: adult liver cancer; adult liver cancers; HCC; hepatocellular cancer; hepatocellular cancers; hepatocellular carcinomas
Parent terms: is a adenocarcinoma; is a liver carcinoma
Child terms with annotated genes: Ruijs-Aalfs syndrome (1); fibrolamellar carcinoma (4); hepatocellular clear cell carcinoma (5); aflatoxins-related hepatocellular carcinoma (3)
